Relations of Homo sapiens MIR132 in curated interaction databases, through Pathway Commons

MIR132 interacts with RIGI (BioGRID) [PMID 32513696].